Gene set: PMC6636046 F7
Species: Homo sapiens
Database: Enrichr library PFOCR Pathways 2023
Study: PMC6636046
Set type: genes read from a pathway figure of a published paper
Resource: https://pfocr.wikipathways.org/

Genes (26):
H2-T-PS H2-T23 GABRB3 GNG2 GDPD1 HHIP CD80 ARPC2 NOTCH2 CTNNB1 PPARG GNAS AKAP13 SLC44A2 SLC44A1 EGFR CBLB RNASEL NRAS GNAO1 SDC4 VCL HLA-E CGAS PLA2G12A
AREG
